Compound: dextromethorphan
Species: Homo sapiens
Database: DSigDB
Evidence: PubChem bioassay activity

Targets (1):
- CYP2D6 (cytochrome P450 family 2 subfamily D member 6 (gene/pseudogene)): Potency 2.5119 uM
